microRNA family: miR-965-3p
Species: Drosophila melanogaster
Database: TargetScan Fly 7.2
Method: predicted from conserved seed matches in 3' UTRs; 8mer sites are usually the strongest, then 7mer-m8 and 7mer-A1

Predicted targets whose best site is 7mer-a1 (49):
- Acox57D-d (acyl-Coenzyme A oxidase at 57D distal)
- AOX1 (Aldehyde oxidase 1)
- Arfrp1 (ADP-ribosylation factor related protein 1)
- ari-2 (ariadne 2)
- Asap (ArfGAP with SH3 domain, ankyrin repeat and PH domain)
- BCL7-like (BCL7-like)
- bin3 (bicoid-interacting protein 3)
- c11.1 (c11.1)
- CASK (CASK)
- CG10570 (uncharacterized protein)
- CG12054 (uncharacterized protein)
- CG12496 (uncharacterized protein)
- CG13995 (uncharacterized protein)
- CG2444 (uncharacterized protein)
- CG42502 (uncharacterized protein)
- CG43783 (uncharacterized protein)
- CG45078 (uncharacterized protein)
- CG5199 (uncharacterized protein)
- CG5890 (uncharacterized protein)
- Corin (corin)
- corto (corto)
- Crag (Calmodulin-binding protein related to a Rab3 GDP/GTP exchange protein)
- ctrip (circadian trip)
- Dop2R (Dopamine 2-like receptor)
- dtn (detonator)
- dysc (dyschronic)
- dysf (dysfusion)
- Fs(2)Ket (Female sterile (2) Ketel)
- Gdap1 (Gdap1)
- Ge-1 (Ge-1)
- gol (goliath)
- Hrb87F (Heterogeneous nuclear ribonucleoprotein at 87F)
- Hydr1 (alpha/beta hydrolase 1)
- Iru (Iruka)
- Kpc2 (Kip1 ubiquitination-promoting complex subunit 2)
- Mat1 (Menage a trois 1)
- moody (moody)
- Mur2B (Mucin related 2B)
- Rbm13 (RNA-binding motif protein 13)
- RpL26 (Ribosomal protein L26)
- rsh (radish)
- Sema1a (Semaphorin 1a)
- Sh (Shaker)
- Slh (SLY-1 homologous)
- sno (strawberry notch)
- spel1 (spellchecker1)
- tj (traffic jam)
- Tmem214 (Transmembrane protein 214)
- ZnT77C (Zinc transporter 77C)

Predicted targets whose best site is 7mer-m8 (38):
- 5-HT1B (5-hydroxytryptamine (serotonin) receptor 1B)
- akirin (akirin)
- CG10077 (uncharacterized protein)
- CG10237 (uncharacterized protein)
- CG10979 (uncharacterized protein)
- CG12768 (uncharacterized protein)
- CG1513 (uncharacterized protein)
- CG31122 (uncharacterized protein)
- CG32137 (uncharacterized protein)
- CG42340 (uncharacterized protein)
- CG44247 (uncharacterized protein)
- CG45049 (uncharacterized protein)
- CG5359 (uncharacterized protein)
- CG7213 (uncharacterized protein)
- CG7991 (uncharacterized protein)
- Cmpk (Cytidine/uridine monophosphate kinase 1)
- ct (cut)
- CycB3 (Cyclin B3)
- dia (diaphanous)
- Dsp1 (Dorsal switch protein 1)
- hth (homothorax)
- HtrA2 (HTRA2-related serine protease)
- iPLA2-VIA (calcium-independent phospholipase A2 VIA)
- l(3)L1231 (lethal (3) L1231)
- Liprin-alpha (Liprin-alpha)
- mats (mob as tumor suppressor)
- Nckx30C (Nckx30C)
- Nelf-E (Negative elongation factor E)
- Oct-TyrR (Octopamine-Tyramine receptor)
- Patsas (patsas)
- PpV (Protein phosphatase V)
- RNaseZ (Ribonuclease Z)
- sced (scrambled)
- SP2353 (SP2353)
- tyf (twenty-four)
- uzip (unzipped)
- wdn (wings down)
- Ykt6 (YKT6 v-SNARE)

Predicted targets whose best site is 8mer (40):
- Aef1 (Adult enhancer factor 1)
- Arms (Ankyrin repeat-rich membrane spanning)
- Atg10 (Autophagy-related 10)
- aust (australin)
- Aven (Apoptosis and caspase activation inhibitor)
- CG10874 (uncharacterized protein)
- CG17260 (uncharacterized protein)
- CG18336 (uncharacterized protein)
- CG31431 (uncharacterized protein)
- CG34384 (uncharacterized protein)
- CG4297 (uncharacterized protein)
- CG43901 (uncharacterized protein)
- CG44098 (uncharacterized protein)
- CG7369 (uncharacterized protein)
- CG8320 (uncharacterized protein)
- CycA (Cyclin A)
- CycE (Cyclin E)
- eag (ether a go-go)
- ebi (ebi)
- GstT4 (Glutathione S transferase T4)
- gwl (greatwall)
- Hsp83 (Heat shock protein 83)
- jumu (jumeau)
- MESR4 (Misexpression suppressor of ras 4)
- Mic26-27 (MICOS subunit 26/27)
- MICU1 (Mitochondrial calcium uptake 1)
- Mps1 (Monopolar spindle 1)
- msi (musashi)
- Nulp1 (Nuclear localized protein 1)
- oaf (out at first)
- Rab9 (Rab9)
- Ranbp21 (Ranbp21)
- Rcc1 (Regulator of chromosome condensation 1)
- Rgk2 (Rad, Gem/Kir family member 2)
- SCAP (SREBP cleavage activating protein)
- Snrk (SNF related kinase)
- stg (string)
- ThrRS (Threonyl-tRNA synthetase)
- Toll-7 (Toll-7)
- wg (wingless)
